# abolished protein phosphorylation during mitosis

Organism: Schizosaccharomyces pombe
Source: PomBase single-locus phenotype annotations

A cellular process phenotype observed in the vegetative growth phase of the life cycle in which the phosphorylation of one or more specific proteins, or of specific protein sites, does not occur during mitosis.

Genes whose perturbation gives this phenotype (8):
- ark1 (aurora kinase): ark1-as3 (amino_acid_mutation, Not assayed or wild type, Electrophoretic mobility shift assay data) PMID:21540296; ark1-as3 (amino_acid_mutation, Not assayed or wild type, microscopy) PMID:22825872
- ask1 (DASH complex subunit Ask1): ask1delta (deletion, Western blot assay) PMID:22375062; ask1-T136A (amino_acid_mutation, Not assayed or wild type, Western blot assay) PMID:22375062
- bir1 (survivin Bir1): bir1-8A (amino_acid_mutation, Not assayed or wild type, microscopy) PMID:20739936
- cdc13 (G2/M B-type cyclin Cdc13): cdc13-M7 (amino_acid_mutation, Not assayed or wild type, microscopy) PMID:20739936
- cnp3 (centromere protein): cnp3-T28A (amino_acid_mutation, Not assayed or wild type, Co-immunoprecipitation experiment) PMID:29180432
- dam1 (DASH complex subunit Dam1): dam1-S143A (amino_acid_mutation, Not assayed or wild type, Western blot assay) PMID:22375062
- duo1 (DASH complex subunit Duo1): duo1delta (deletion, Western blot assay) PMID:22375062
- plo1 (Polo kinase Plo1): plo1-ts35 (unknown, Not assayed or wild type, Western blot assay) PMID:22375062; plo1-Y508A,Q509A,L510A (amino_acid_mutation, Not assayed or wild type, Western blot assay) PMID:22375062

Identifier: FYPO:0005366
Synonyms: abolished protein phosphorylation during mitosis during vegetative growth; protein phosphorylation abolished during mitosis
Parent terms: is a abolished protein phosphorylation during vegetative growth
